A proliferation-inducing ligand (APRIL)
Therapeutic Target Database, clinical trial target

Gene: TNFSF13
Synonyms: ZTNF2; UNQ383/PRO715; Tumor necrosis factor ligand superfamily member 13; TRDL-1; TNF-related death ligand 1; TNF- and APOL-related leukocyte expressed ligand 2; TALL2; TALL-2; CD256
Class: Cytokine: tumor necrosis factor
Function: Plays a role in the regulation of tumor cell growth. May be involved in monocyte/macrophage-mediated immunological processes. Cytokine that binds to TNFRSF13B/TACI and to TNFRSF17/BCMA.

Drugs by highest clinical status
Phase 3: Atacicept (modulator)
